GO term: alpha-2B adrenergic receptor binding
Species: Mus musculus
Database: Gene Ontology annotations
Description: Binding to an alpha-2B adrenergic receptor.
Identifier: GO:0031695
Parent terms: is a adrenergic receptor binding
Aspect: molecular function
Evidence codes: IBA biological aspect of ancestor; IEA electronic annotation; ISO sequence orthology

Genes annotated directly (1):
- Aplp1 (amyloid beta precursor like protein 1): enables, IBA; IEA; ISO
